# mCRD-mediated mRNA stability complex

Organism: Macaca mulatta
Source: Gene Ontology annotations
Aspect: cellular component
Evidence codes: IBA biological aspect of ancestor; IEA electronic annotation

A protein complex that binds to, and promotes stabilization of, mRNA molecules containing the major coding region instability determinant (mCRD) by bridging the mCRD domain and the poly(A) tail of the mRNA. In human, it consists of CSDE1, HNRPD, PABPC1, PAIP1 and SYNCRIP.

Genes annotated directly (1):
- CSDE1 (cold shock domain containing E1): part of, IBA; IEA

Genes annotated directly: part of, IEA (4):
- PABPC1 (poly(A) binding protein cytoplasmic 1)
- HNRNPD (heterogeneous nuclear ribonucleoprotein D)
- SYNCRIP (synaptotagmin binding cytoplasmic RNA interacting protein)
- PAIP1 (poly(A) binding protein interacting protein 1)

Identifier: GO:0106002
Synonyms: major coding region determinant of instability-mediated mRNA stability complex; major coding region instability determinant-mediated mRNA stability complex; major coding region instability determinant-poly(A)-bridging complex; major coding-region determinant of instability - poly(A) tail-bridging complex; mCRD-poly(A)-bridging complex
Parent terms: is a protein-containing complex; part of cytosol
